GO term: cellular detoxification
Species: Mus musculus
Database: Gene Ontology annotations
Description: Any process carried out at the cellular level that reduces or removes the toxicity of a toxic substance. These may include transport of the toxic substance away from sensitive areas and to compartments or complexes whose purpose is sequestration of the toxic substance.
Identifier: GO:1990748
Parent terms: is a cellular process; is a detoxification; part of cellular response to toxic substance
Child terms with annotated genes: cellular detoxification of nitrogen compound (5); cellular oxidant detoxification (85); toxic metabolite repair (6); cellular detoxification of aldehyde (16); cellular detoxification of metal ion (4)
Aspect: biological process
Evidence codes: IBA biological aspect of ancestor; IEA electronic annotation; IMP mutant phenotype; ISO sequence orthology; ISS sequence or structural similarity

Genes annotated directly (9):
- Slc22a2 (solute carrier family 22 (organic cation transporter), member 2): involved in, ISO; IEA
- Slc22a3 (solute carrier family 22 (organic cation transporter), member 3): involved in, ISO; IEA
- Rab40b (Rab40B, member RAS oncogene family): involved in, IEA
- Aifm2 (apoptosis-inducing factor, mitochondrion-associated 2): involved in, IEA; ISO
- Fabp1 (fatty acid binding protein 1, liver): involved in, IEA; ISO
- Lancl1 (LanC (bacterial lantibiotic synthetase component C)-like 1): involved in, IMP PMID:25158856; IBA
- Slc29a4 (solute carrier family 29 (nucleoside transporters), member 4): involved in, IMP (has target start location external side of plasma membrane; has target end location cytoplasmic side of plasma membrane; has input N-methyl-4-phenylpyridinium; occurs in choroid plexus) PMID:23255610
- Aqp8 (aquaporin 8): involved in, ISS; ISO
- Mt3 (metallothionein 3): involved in, ISS; IEA; ISO

Genes annotated directly: involved in, ISO (4):
- Gstz1 (glutathione transferase zeta 1 (maleylacetoacetate isomerase))
- Pim1 (Pim1, proto-oncogene, serine/threonine kinase)
- Rab29 (RAB29, member RAS oncogene family)
- Slc22a1 (solute carrier family 22 (organic cation transporter), member 1)

Further genes annotated to more specific terms (111):
- Park7 (Parkinson disease (autosomal recessive, early onset) 7)
- Gpx7 (glutathione peroxidase 7)
- Hbb-bh2 (hemoglobin beta, bh2)
- Mpo (myeloperoxidase)
- Pnkd (paroxysmal nonkinesiogenic dyskinesia)
- Gstm5 (glutathione S-transferase, mu 5)
- Ubiad1 (UbiA prenyltransferase domain containing 1)
- Prdx1 (peroxiredoxin 1)
- Duox2 (dual oxidase 2)
- Slc11a1 (solute carrier family 11 (proton-coupled divalent metal ion transporters), member 1)
- Upk3bl (uroplakin 3B-like)
- Haghl (hydroxyacylglutathione hydrolase-like)
- Tst (thiosulfate sulfurtransferase, mitochondrial)
- Mgst1 (microsomal glutathione S-transferase 1)
- Ptgs1 (prostaglandin-endoperoxide synthase 1)
- Mgst2 (microsomal glutathione S-transferase 2)
- Adh4 (alcohol dehydrogenase 4 (class II), pi polypeptide)
- Aldh1a1 (aldehyde dehydrogenase family 1, subfamily A1)
- Gsta5 (glutathione S-transferase alpha 5)
- Ltc4s (leukotriene C4 synthase)
- Sod3 (superoxide dismutase 3, extracellular)
- Gpx1 (glutathione peroxidase 1)
- Txndc17 (thioredoxin domain containing 17)
- Sesn1 (sestrin 1)
- Mb (myoglobin)
- Nnt (nicotinamide nucleotide transhydrogenase)
- Gpx3 (glutathione peroxidase 3)
- Sod1 (superoxide dismutase 1, soluble)
- Txnrd2 (thioredoxin reductase 2)
- Gstk1 (glutathione S-transferase kappa 1)
- Atp7b (ATPase, copper transporting, beta polypeptide)
- Gstp2 (glutathione S-transferase, pi 2)
- Cygb (cytoglobin)
- Gpx6 (glutathione peroxidase 6)
- Txnrd1 (thioredoxin reductase 1)
- Apom (apolipoprotein M)
- Epx (eosinophil peroxidase)
- Nos3 (nitric oxide synthase 3, endothelial cell)
- Gstp3 (glutathione S-transferase pi 3)
- Ccs (copper chaperone for superoxide dismutase)
- Ptgs2 (prostaglandin-endoperoxide synthase 2)
- Ambp (alpha 1 microglobulin/bikunin precursor)
- Prdx4 (peroxiredoxin 4)
- Txnrd3 (thioredoxin reductase 3)
- Prdx5 (peroxiredoxin 5)
- Hagh (hydroxyacyl glutathione hydrolase)
- Gpx4 (glutathione peroxidase 4)
- Glo1 (glyoxalase 1)
- Gstp1 (glutathione S-transferase, pi 1)
- Gstt2 (glutathione S-transferase, theta 2)
- Apoa4 (apolipoprotein A-IV)
- Gsta3 (glutathione S-transferase, alpha 3)
- Fancc (Fanconi anemia, complementation group C)
- Txn1 (thioredoxin 1)
- Gsto1 (glutathione S-transferase omega 1)
- Rdh12 (retinol dehydrogenase 12)
- Aldh2 (aldehyde dehydrogenase 2, mitochondrial)
- Adh5 (alcohol dehydrogenase 5 (class III), chi polypeptide)
- Txndc2 (thioredoxin domain containing 2 (spermatozoa))
- Hbb-b2 (hemoglobin, beta adult minor chain)
- Nqo1 (NAD(P)H dehydrogenase, quinone 1)
- Cp (ceruloplasmin)
- Clic1 (chloride intracellular channel 1)
- Rdh11 (retinol dehydrogenase 11)
- Nxn (nucleoredoxin)
- Gstm7 (glutathione S-transferase, mu 7)
- Alox5ap (arachidonate 5-lipoxygenase activating protein)
- Trp53inp1 (transformation related protein 53 inducible nuclear protein 1)
- Aldh1a7 (aldehyde dehydrogenase family 1, subfamily A7)
- Prdx6 (peroxiredoxin 6)
- Abcb6 (ATP-binding cassette, sub-family B member 6)
- Mapda (N6-Methyl-AMP deaminase)
- Hba-a1 (hemoglobin alpha, adult chain 1)
- Adk (adenosine kinase)
- Prdx2 (peroxiredoxin 2)
- Lpo (lactoperoxidase)
- Pgp (phosphoglycolate phosphatase)
- Gstt1 (glutathione S-transferase, theta 1)
- Cat (catalase)
- Gsr (glutathione reductase)
- Aldh3a1 (aldehyde dehydrogenase family 3, subfamily A1)
- Gpx8 (glutathione peroxidase 8 (putative))
- Akr1a1 (aldo-keto reductase family 1, member A1)
- Gpx5 (glutathione peroxidase 5)
- Gsta2 (glutathione S-transferase, alpha 2 (Yc2))
- Sod2 (superoxide dismutase 2, mitochondrial)
- Apoe (apolipoprotein E)
- Gpx2 (glutathione peroxidase 2)
- Tpo (thyroid peroxidase)
- Atp7a (ATPase, copper transporting, alpha polypeptide)
- Mtarc1 (mitochondrial amidoxime reducing component 1)
- Sucla2 (succinate-Coenzyme A ligase, ADP-forming, beta subunit)
- Clybl (citrate lyase beta like)
- Pxdn (peroxidasin)
- Srxn1 (sulfiredoxin 1 homolog (S. cerevisiae))
- Ptges (prostaglandin E synthase)
- Mgst3 (microsomal glutathione S-transferase 3)
- Slc39a8 (solute carrier family 39 (metal ion transporter), member 8)
- Selenot (selenoprotein T)
- Gsto2 (glutathione S-transferase omega 2)
- Suclg1 (succinate-CoA ligase, GDP-forming, alpha subunit)
- Prdx6b (peroxiredoxin 6B)
- Esd (esterase D/formylglutathione hydrolase)
- Prxl2a (peroxiredoxin like 2A)
- Hbb-b1 (hemoglobin, beta adult major chain)
- Mtarc2 (mitochondrial amidoxime reducing component 2)
- Prdx3 (peroxiredoxin 3)
- Selenos (selenoprotein S)
- Sesn2 (sestrin 2)
- Gsta1 (glutathione S-transferase, alpha 1 (Ya))
- Gatd1 (glutamine amidotransferase like class 1 domain containing 1)
